Organism: Homo sapiens
Source: Probes & Drugs

Targets (5):
- DHFR (dihydrofolate reductase): biochemical pActivity 6.68
- MMP14 (matrix metallopeptidase 14): biochemical pActivity 4.16
- MMP2 (matrix metallopeptidase 2): biochemical pActivity 4.22
- MMP7 (matrix metallopeptidase 7): biochemical pActivity 4.36
- MMP9 (matrix metallopeptidase 9): biochemical pActivity 4.82

Compound: PD186584
